Gene list: MAGEA4
Species: Homo sapiens
Database: Harmonizome dataset Pathway Commons Protein-Protein Interactions
Description: melanoma antigen family A4. This gene is a member of the MAGEA gene family. The members of this family encode proteins with 50 to 80% sequence identity to each other. The promoters and first exons of the MAGEA genes show considerable variability, suggesting that the existence of this gene family enables the same function to be expressed under different transcriptional controls. The MAGEA genes are clustered at chromosomal location Xq28. They have been implicated in some hereditary disorders, such as dyskeratosis congenita. At least four variants encoding the same protein have been found for this gene. [provided by RefSeq, Jul 2008] (NCBI Entrez Gene Database, 4103)
Link: http://www.ncbi.nlm.nih.gov/gene/4103
Set type: interacting protein
Association: protein-protein associations from low-throughput or high-throughput protein-protein interaction data
Measurement: association by data aggregation

Genes (11):
TEKT4 TRIM69 PIAS2 UQCRB HLA-A POT1 APP ARNT2 ZBTB17 UBC PSMD10
